Organism: Mus musculus
Source: MSigDB 2026.2.Mm, Mammalian Phenotype Ontology

Members (222):
Abca1, Abca7, Abca8b, Abcb4, Abcc6, Abhd14a, Acads, Acot11, Acsl5, Actb, Adipor2, Ahrr, Akap9, Aldh2, Aldoc, Angptl3, Angptl4, Anp32b, Apoa1, Apoa2, Apoa4, Apob, Apobec1, Apoc2, Apoc3,
Apoc4, Apoe, Apol6, Apom, Arv1, Atad2b, Atad3a, Atg4b, Atp13a3, Atp8b1, Baat, Baz1b, Bcorl1, Becn1, Bhlhe40, Bhmt, Bmal1, C1qtnf1, C1qtnf2, C2cd4b, Camsap3, Cbx6, Cdk12, Cenph, Cenpo,
Clcn1, Clps, Col18a1, Cracdl, Csmd3, Csnk2a2, Ctsa, Cyp27a1, Dbn1, Dbnl, Dcun1d3, Dennd5b, Dnmt3a, Dusp16, Dusp7, Dym, Eif4e3, Elk4, Elmod1, Emcn, Enc1, Etv6, Fa2h, Fam117b, Fam161a,
Far2, Fbf1, Fgl1, Fmo5, Foxa1, Galnt2, Gc, Gda, Ghr, Gpam, Gpihbp1, Gpr146, Gulo, Hif1an, Hpn, Hr, Il2ra, Ilrun, Irs1, Kat2b, Kcne3, Kics2, Kit, Krt7, Krtap17-1,
Lactb, Larp1, Lcat, Ldha, Ldlr, Lipa, Llgl2, Lmod3, Lncenc1, Lpl, Lpp, Lrig3, Ltbp1, Lyn, Marchf9, Mbtps1, Mettl6, Mia2, Micos13, Miga2, Mir122, Morc2a, Myzap, Nab2, Ncf1,
Ncoa3, Ndst3, Ngdn, Nipa1, Npc1l1, Nr0b2, Nrxn1, Nsf, Nsun2, Optn, P2ry13, Pah, Palm, Pcdhb13, Pcsk5, Pcsk9, Pdgfra, Peak1, Pemt, Pex2, Pex3, Pgam5, Pigh, Pkn2, Pla2g12b,
Plekhf2, Pltp, Plvap, Pnpla2, Pon3, Ppard, Ppp5c, Prkab1, Ptcd3, Pycr2, Rab36, Rab3gap2, Rab5a, Rad1, Rapgef3, Rbpj, Rnf10, Rnf180, Rora, Rpia, Rundc1, Sag, Samd1, Samd4, Sar1b,
Sec16b, Sec24a, Setd1a, Sidt2, Sik3, Slc16a2, Slc29a3, Slc38a2, Smc5, Smc6, Snx5, Sorbs2, Sox17, Sox21, Sptbn1, Susd6, Tars3, Tbl1xr1, Tex261, Tial1, Tm6sf2, Tmem203, Tmem42, Tmem87a, Tmprss15,
Tnfsf4, Tnik, Tnip1, Tnks, Trim56, Trim8, Trmt10a, Ttc28, Tuft1, Tyk2, Vil1, Wdr27, Wdtc1, Wnt4, Wrap53, Ywhab, Zfand6, Zfp182, Zfp558, Zfp787, Zfp84, Zzef1

Set: MP_DECREASED_CIRCULATING_HDL_CHOLESTEROL_LEVEL
reduced amount in the blood of the small lipoprotein:cholesterol complex that transports cholesterol out of the arteries and to the liver for reprocessing or excretion
Exact source: MP:0000186
